Neurological conditions associated with aminoacylase 1 deficiency ORPHA:137754
Homo sapiens, Enrichr library Orphanet Augmented 2021

Set type: genes associated with a disease
Resource: http://www.orphadata.org/

Genes (101):
- SORD (sorbitol dehydrogenase)
- TACO1 (translational activator of cytochrome c oxidase I)
- TMEM161A (transmembrane protein 161A)
- MCRIP2 (MAPK regulated corepressor interacting protein 2)
- SLC37A4 (solute carrier family 37 member 4)
- ALG3 (ALG3 alpha-1,3- mannosyltransferase)
- CISD3 (CDGSH iron sulfur domain 3)
- NDUFS8 (NADH:ubiquinone oxidoreductase core subunit S8)
- APEH (acylaminoacyl-peptide hydrolase)
- NAXE (NAD(P)HX epimerase)
- DCXR (dicarbonyl and L-xylulose reductase)
- NME2 (NME/NM23 nucleoside diphosphate kinase 2)
- MMAB (metabolism of cobalamin associated B)
- TMEM141 (transmembrane protein 141)
- GSS (glutathione synthetase)
- ACY1 (aminoacylase 1)
- GSTZ1 (glutathione S-transferase zeta 1)
- PMPCA (peptidase, mitochondrial processing subunit alpha)
- SUMF2 (sulfatase modifying factor 2)
- SHMT1 (serine hydroxymethyltransferase 1)
- MRPL12 (mitochondrial ribosomal protein L12)
- ASL (argininosuccinate lyase)
- TUFM (Tu translation elongation factor, mitochondrial)
- POLDIP2 (DNA polymerase delta interacting protein 2)
- GALE (UDP-galactose-4-epimerase)
- AHCY (adenosylhomocysteinase)
- GRHPR (glyoxylate and hydroxypyruvate reductase)
- DECR2 (2,4-dienoyl-CoA reductase 2)
- EIF6 (eukaryotic translation initiation factor 6)
- POLD2 (DNA polymerase delta 2, accessory subunit)
- C8G (complement C8 gamma chain)
- ERGIC3 (ERGIC and golgi 3)
- SLC25A10 (solute carrier family 25 member 10)
- RAB17 (RAB17, member RAS oncogene family)
- HACL2 (2-hydroxyacyl-CoA lyase 2)
- ATP5MC3 (ATP synthase membrane subunit c locus 3)
- P4HB (prolyl 4-hydroxylase subunit beta)
- IFRD2 (interferon related developmental regulator 2)
- TKFC (triokinase and FMN cyclase)
- REEP6 (receptor accessory protein 6)
- DNPH1 (2'-deoxynucleoside 5'-phosphate N-hydrolase 1)
- TLCD1 (TLC domain containing 1)
- ISOC2 (isochorismatase domain containing 2)
- DNPEP (aspartyl aminopeptidase)
- COASY (Coenzyme A synthase)
- SLC33A2 (solute carrier family 33 member 2)
- FAH (fumarylacetoacetate hydrolase)
- MTCH2 (mitochondrial carrier 2)
- AIFM1 (apoptosis inducing factor mitochondria associated 1)
- VPS25 (vacuolar protein sorting 25 homolog)
- MPDU1 (mannose-P-dolichol utilization defect 1)
- ECHS1 (enoyl-CoA hydratase, short chain 1)
- MRPL2 (mitochondrial ribosomal protein L2)
- SDSL (serine dehydratase like)
- ATP5MC1 (ATP synthase membrane subunit c locus 1)
- PCCB (propionyl-CoA carboxylase subunit beta)
- CYC1 (cytochrome c1)
- PCK2 (phosphoenolpyruvate carboxykinase 2, mitochondrial)
- ECH1 (enoyl-CoA hydratase 1)
- PHB1 (prohibitin 1)
- SERINC2 (serine incorporator 2)
- NR2F6 (nuclear receptor subfamily 2 group F member 6)
- PCBD1 (pterin-4 alpha-carbinolamine dehydratase 1)
- MRPL24 (mitochondrial ribosomal protein L24)
- ECI1 (enoyl-CoA delta isomerase 1)
- CHID1 (chitinase domain containing 1)
- GMPPA (GDP-mannose pyrophosphorylase A)
- TMEM177 (transmembrane protein 177)
- TXN2 (thioredoxin 2)
- CCDC51 (coiled-coil domain containing 51)
- NR1H3 (nuclear receptor subfamily 1 group H member 3)
- MRPS18B (mitochondrial ribosomal protein S18B)
- NUDT8 (nudix hydrolase 8)
- MRPL37 (mitochondrial ribosomal protein L37)
- SLC25A1 (solute carrier family 25 member 1)
- YIF1A (Yip1 interacting factor homolog A, membrane trafficking protein)
- MRPL14 (mitochondrial ribosomal protein L14)
- AKR1A1 (aldo-keto reductase family 1 member A1)
- MDH2 (malate dehydrogenase 2)
- STOML2 (stomatin like 2)
- SPR (sepiapterin reductase)
- SHMT2 (serine hydroxymethyltransferase 2)
- ALDH1B1 (aldehyde dehydrogenase 1 family member B1)
- APRT (adenine phosphoribosyltransferase)
- MRPS12 (mitochondrial ribosomal protein S12)
- PEMT (phosphatidylethanolamine N-methyltransferase)
- MRPS16 (mitochondrial ribosomal protein S16)
- UQCRQ (ubiquinol-cytochrome c reductase complex III subunit VII)
- SFXN4 (sideroflexin 4)
- MRPL4 (mitochondrial ribosomal protein L4)
- EBP (EBP cholestenol delta-isomerase)
- PXMP2 (peroxisomal membrane protein 2)
- COA4 (cytochrome c oxidase assembly factor 4 homolog)
- TST (thiosulfate sulfurtransferase)
- UQCRC1 (ubiquinol-cytochrome c reductase core protein 1)
- DDT (D-dopachrome tautomerase)
- MRPS15 (mitochondrial ribosomal protein S15)
- BCAT2 (branched chain amino acid transaminase 2)
- FASTKD4 (FASTK mitochondrial RNA regulator 4)
- FDPS (farnesyl diphosphate synthase)
- POLR2H (RNA polymerase II, I and III subunit H)
